negative regulation of sprouting angiogenesis
Macaca mulatta, Gene Ontology annotations

Any process that stops, prevents or reduces the frequency, rate or extent of sprouting angiogenesis.

Identifier: GO:1903671
Synonyms: down regulation of sprouting angiogenesis; down-regulation of sprouting angiogenesis; downregulation of sprouting angiogenesis
Parent terms: is a negative regulation of angiogenesis; is a regulation of sprouting angiogenesis
Regulates: negatively regulates sprouting angiogenesis
Child terms with annotated genes: negative regulation of cell adhesion involved in sprouting angiogenesis (1)
Aspect: biological process
Evidence codes: IEA electronic annotation

Genes annotated directly: involved in, IEA (11):
ALOX5, CREB3L1, E2F2, EPN1, EPN2, KLF2, PIK3CB, SEMA6A, SYNJ2BP, THBS1, ZNF354C
